Organism: Mus musculus
Source: miEAA, GO Annotations indirect mature

microRNAs (1):
mmu-miR-149-5p

microRNA set: negative regulation of G0 to G1 transition (GO:0070317)
